Disease: developmental and epileptic encephalopathy, 49
Species: Homo sapiens
Database: GenCC gene-disease validity submissions
Identifier: MONDO:0015002

Genes (1):
- DENND5A (DENN domain containing 5A): strong (autosomal recessive, Genomics England PanelApp); strong (autosomal recessive, Labcorp Genetics (formerly Invitae)) PMID:27431290 PMID:27866705; strong (autosomal recessive, G2P) PMID:27866705; strong (autosomal recessive, Baylor College of Medicine Research Center) PMID:27431290 PMID:27866705; 1 more
